Organism: Homo sapiens
Source: Harmonizome dataset Pathway Commons Protein-Protein Interactions
Set type: interacting protein
Association: protein-protein associations from low-throughput or high-throughput protein-protein interaction data
Measurement: association by data aggregation

Genes (1):
MYOC

Gene list: GGTLC1
gamma-glutamyltransferase light chain 1. This gene encodes a member of the gamma-glutamyl transpeptidase (GGT) family, which are important in the metabolism of glutathione. The most ubiquitously expressed human GGT gene, GGT1, encodes a single transmembrane polypeptide that is post-translationally processed to form a heavy and a light chain. In contrast, the product of this gene only contains homology to the light chain region, and lacks a transmembrane domain. Multiple alternatively spliced variants, encoding the same protein, have been identified. [provided by RefSeq, Oct 2008] (NCBI Entrez Gene Database, 92086)
Link: http://www.ncbi.nlm.nih.gov/gene/92086
